Organism: Homo sapiens
Source: Harmonizome dataset COMPARTMENTS Curated Protein Localization Evidence Scores (part 2 of 3)
Set type: cellular component
Association: protein-cellular component associations by integrating evidence from manual literature curation
Measurement: association by literature curation

Genes, continued:
CSNK2A1, UTP4, LDHC, KDM5C, AIPL1, PCARE, IFT122, ETV2, ETV5, ETV4, ETV7, ETV6, SNF8, IKZF4, IKZF1, IKZF3, TCEAL1, TCEAL7, CAND1, BRPF3, BRPF1, LUZP1, ASS1, SPX, SPR,
SP1, SP2, SP3, SP4, GOLIM4, SPPL2A, SPPL2C, SPPL2B, ATP2A1, ATP2A2, ATP2A3, CYP27B1, GRN, AFTPH, PIPOX, ATP1A3, ATP1A1, SPHK2, SPHK1, ATG4D, HMG20A, HMG20B, TMC4, MLF1, RSPH1,
API5, UBE2NL, HLA-DPA1, DENND4C, ITGB1BP1, RAC2, RAC3, RAC1, VCP, VCX, PBX2, PBX1, AIRE, UXT, CLCN3, CLCN7, CLCN6, CLCN5, DNAJA3, MRPL27, MRPL20, MRPL23, MRPL28, CHD1L, RNF139,
MRC1, TSHZ3, MYO1D, MYO1C, ANAPC13, DENND6A, CEP57, LGALS3, LGALS1, TRNT1, WRAP53, JCHAIN, TAX1BP3, PTGS2, PTGS1, SMAD4, EVI5, MYSM1, DR1, TERF2, TERF1, RASSF9, RASSF1, RASSF2, CHD3,
CHD5, CHD4, CHD7, CHD6, CHD8, CAP1, TTC5, TTC1, TTC3, PIKFYVE, TTC8, CAPG, PRDM16, PRDM15, MPO, MPI, POLRMT, GRPEL1, QRSL1, ADH5, CORO7, PMVK, IL6ST, CDC73, BCAT2,
CYP26A1, NFU1, RRP1B, NOVA1, HSP90B1, PPP1R7, BRF1, ACAT1, ACAT2, LIMD1, ZFYVE27, ZFYVE26, TPCN2, ZFYVE28, CMTR2, CMTR1, BHMT2, SLC37A4, CDK12, CDK13, CDK14, B3GNT1, TSFM, B3GNT8, HLA-DRB3,
HLA-DRB1, HLA-DRB4, HLA-DRB5, YIF1A, FN1, RHO, KRT75, KRT74, KRT77, KRT76, KRT71, KRT73, KRT72, KRT79, HYPK, U2SURP, CNOT6L, PTK2, PTK6, ITGB3BP, DDX23, DDX20, ZNF154, RAB3IP, AFF1,
PEX26, SPEG, STOML2, DAXX, NT5C, NT5E, GNAQ, GNAS, PTCD2, PTCD3, PTCD1, GNAL, AGFG1, GET3, CRYGC, NMNAT2, NMNAT3, NMNAT1, UBE2I, UBE2O, TREML1, GPAA1, UBE2B, H2BC18, H2BC21,
RBMY1B, RBMY1F, RBMY1E, RBMY1D, SLC44A2, SLC44A4, C1D, C1R, COQ7, COQ3, HBB, HBZ, TPX2, WWC1, SMDT1, MGMT, RNF8, RNF6, RNF7, RNF4, RNF5, RNF2, PRPF40A, EPM2A, ACTR8,
ACTR5, XPNPEP3, ACTR3, ACTR2, IDUA, HIPK1, LEMD3, LEMD2, NAPG, NAPB, NAPA, COL15A1, LGR5, CDKN1A, FOXJ1, SLC35B2, SLC35B4, PELP1, S100A9, S100A8, S100A5, S100A4, S100A7, S100A6, S100A1,
TCFL5, BIRC2, SINHCAF, RPGR, GNG12, URB1, SEC24D, SEC24C, PMEL, COPZ1, COPZ2, RUVBL1, RUVBL2, DYNC2H1, NUDCD1, GMNN, LUM, ZNF346, NUDT12, STX3, STX4, STX7, STX6, RPS3A, BRCA1,
BRCA2, CFAP91, KIF23, SMURF2, TFRC, YY1, INSIG1, CCDC39, KYNU, UVRAG, COPG2, GTPBP3, TIPIN, PLK1, PLK3, CWC15, SMS, PCGF1, SMO, PCGF3, PCGF2, PCGF5, PCGF6, ATP8B2, ATP8B1,
ATP8B4, STC1, STC2, DPPA3, SMC1A, NDUFV2, IVD, AURKAIP1, PFDN2, PFDN5, PFDN4, PDE4DIP, LATS2, DDOST, H1-9P, MCOLN1, RTN4R, TAF1B, F2, DLX4, MON2, F9, HMGN5, HMGN3, HMGN1,
MX2, MX1, CHL1, EFTUD2, CBY1, ERLIN1, ERLIN2, ACT, A1BG, CPSF7, CPSF6, CPSF4, CPSF3, CPSF2, CPSF1, MAD1L1, TTLL6, HEPACAM2, GCC2, IGHM, DAB2IP, KLKB1, MCC, MCU, NISCH,
ZNF354A, DNAJB11, MDM2, MDM4, CPB2, WWTR1, ROMO1, SGO1, CR1, GPD1L, BMAL2, CD63, CD68, SRP68, GABPA, PSCA, PKN1, PKN2, KCNE2, KCNE1, DNASE1, CSNK1D, ISCU, DCP1A, G6PD,
G6PC1, PPIAL4D, ERP44, SERPINF1, SERPINF2, VPS26A, SREBF2, SREBF1, OXCT1, OXCT2, MTA1, MTA2, CUBN, SLC28A3, POLR3GL, PARP16, PARP14, PARP10, BACH1, KCNIP3, MOGAT2, RPS6KA1, RPS6KA2, RPS6KA4, RPS6KA5,
MINPP1, GANAB, RGPD8, SPP1, MYL6B, SPNS1, RAB2A, RAB2B, RAB20, RAB21, RAB23, RAB25, RAB26, CD74, NQO2, SFMBT1, SFMBT2, ARRDC4, ARRDC1, ARRDC3, RABGAP1L, ELK3, ELK1, ELK4, STRADA,
PIGP, COX18, TMEM216, COX10, COX15, FBXW8, FBXW7, ETFA, ETFB, SH3RF1, YKT6, TJP3, TOR1A, TOR1B, CCT6A, CHCHD1, PYM1, CANT1, IGF2BP3, INIP, PNKP, PER2, PER1, PNKD, KAT8,
KAT5, KAT7, PNRC2, GBA1, GAPDH, TMEM70, SLC3A2, CAMK1D, H4C16, RDH14, MGARP, ZSCAN26, TDRD3, ABHD14A, MACIR, TLK1, TLK2, PRODH, ASCC3, ASCC1, B3GALNT2, B3GALNT1, TACC1, TACC2, KIF20B,
MKI67, GNAT1, GNAT2, ADRM1, ATF4, ATF7, ATF6, ATF1, ATF2, PLPP3, PLPP1, BUB1B, GPI, PPWD1, KIAA0319, B3GALT4, B3GALT5, B3GALT6, MDFIC, STK4, MIA2, SENP3, SENP2, SENP1, BHLHE40,
RPL23A, HASPIN, PPT2, SARS1, WRNIP1, EPS8, PARM1, HERPUD1, TRA2A, TRA2B, BAAT, SLC25A20, SFTPD, DNTTIP1, CD2BP2, ARSG, KNSTRN, CA4, NFKBIL1, PPP1R8, FGFR4, SAV1, FGFR2, FGFR3, FGFR1,
AP2S1, NAA15, NAA10, UBE2N, UBE2C, UBE2S, UBE2T, LIPT1, HDHD2, NDUFA6, NDUFA7, COXFA4, NDUFA5, NDUFA2, NDUFA3, NDUFA1, NDUFA8, NDUFA9, BIRC7, BIRC6, BIRC5, BIRC3, EIF6, STRA8, HIBADH,
SYCE2, SUSD2, SLC26A11, C9orf72, PATJ, C16orf89, FMN2, SLC5A10, H2BC5, H2BC6, H2BC7, H2BC8, H2BC1, H2BC3, H2BC4, H2BC13, H2BC14, H2BC15, H2BC17, H2BC9, H2BC10, H2BC11, H2BC12, TNFAIP1, TNFAIP3,
RNPC3, DTX3L, SDCBP, NXT2, CSE1L, DNASE2, RFTN1, GFI1, SGK3, MITD1, HINFP, GPLD1, SLC39A8, H3C13, H3C14, H3C15, SLC39A2, SLC39A4, SLC39A7, PSIP1, RET, SCAF8, TMEM63A, RBM5, RBM4,
CAT, COA1, COA3, ARSL, ARSA, ARSB, HEXA, CA1, HEXB, RBMX, OGN, FBLN1, FBLN5, ALYREF, SEMA5A, ZNF232, TRAM1, MTERF3, MTERF1, MTERF4, VAMP1, VAMP3, VAMP2, VAMP7, VAMP8,
TGFBI, VRK1, VRK2, CRYL1, SEC13, JMJD7-PLA2G4B, CEP19, FBXO3, FBXO5, FBXO7, MYEF2, RITA1, CCDC85B, CORO1B, CORO1A, WASF2, WASF3, YWHAZ, FLI1, SIRT3, SIRT2, SIRT1, SIRT7, SIRT6, SIRT5,
SIRT4, FSD1, KDM6A, PAPPA2, PSENEN, NAGS, NAGA, FOLH1B, CARTPT, PGAP3, OFD1, SNAP25, SNAP23, LITAF, CCT2, CCT3, CCT4, SWI5, CROT, CIITA, ASPH, UBE2V2, LDLRAP1, CTNNB1, ATN1,
TNIP1, MAN1B1, LBP, LBR, ATP1B4, ACIN1, ATP1B1, SNX3, SNX2, SNX1, SNX6, SNX5, SNX4, SNX8, DLAT, FABP4, FABP5, FABP3, PGAM1, AKR1C1, GABRA2, IGLV3-19, SEC61B, SELENOW, EP300,
NEU4, NEU1, OPRL1, MED11, MED12, MED13, MED14, MED15, MED16, MED17, MED18, HMGA1, SLC30A9, SLC30A5, SLC30A6, SLC30A2, HLA-DPB1, EIF5A, TUBB6, TUBB1, APTX, SH3BGRL3, COPRS, OLFM4, RAF1,
DRAM1, DRAM2, APEX1, KMT2B, KMT2A, KMT2E, ZNF711, ZNF713, ASB10, LRPPRC, NSMF, NNT, MACF1, HEXIM1, GCSH, LRG1, PML, MSN, MSC, AQR, NCBP1, NCBP2, ZNF45, LILRB4, FKTN,
DNALI1, AP3D1, NOL9, NOL8, NOL3, CDC45, CDC40, CDC42, YLPM1, TYRP1, ESX1, HSD3B7, HSD3B1, HSD3B2, NUDT9, DLD, NUDT1, NUDT6, MEF2C, MEF2A, FETUB, MEF2D, EPHX2, RPLP0, CFAP20,
KTN1, APOA4, APOA2, LYVE1, CACNA1A, SYCP3, SLC15A3, CDY1B, SLBP, HIF1A, ABCF1, PAX5, PAX4, PAX7, PAX6, PAX1, PAX3, PAX2, PAX9, PAX8, LRCH4, KCNJ6, PEX19, PEX10, PEX13,
PEX14, PEX16, NME1-NME2, TMEM198, OGG1, IGKV2-40, CALN1, FASTKD4, RNF43, MTTP, AIFM2, HBA1, UCP1, MUC5B, NCOR2, NCOR1, TEF, RAP2B, RAP2A, HADHB, HADHA, ALS2, LRRC57, LRRC59, AP1M2,
AP1M1, TKTL1, MT-ATP8, FAM3C, TUBB4B, LMO4, PSMC1, PSMC4, PSMC5, PSMC6, MARCHF5, MARCHF4, MARCHF6, MARCHF1, MARCHF3, MARCHF2, FOXI1, TMEM175, MARCHF9, MARCHF8, CLSTN2, TMEM100, CDKN2B, WT1, EDEM2,
IGKV1-5, HCCS, UBP1, RIPOR2, SKOR2, SKOR1, PHB2, SPIDR, LUC7L3, EHHADH, NME4, NME6, NME1, NME2, FREM2, ZNF37A, MATR3, ATG14, THRAP3, GSTM2, GSTM3, COLGALT1, RCHY1, CPT1A, MCM6,
MCM5, MCM4, MCM2, DUSP16, DUSP10, DUSP12, SQSTM1, EPC1, BCS1L, TMF1, FCGBP, VDR, EP400, SART1, APLF, SLC25A42, PDZD7, SGPP2, WTAP, ATP8A2, ATP8A1, CYP4A11, MED7, UMOD, RNF169,
RNF168, ZBTB40, ZBTB42, ZBTB48, TREX1, P4HA2, P4HA1, FDXR, MRPL51, AFM, NF2, ATXN7, ATXN2, ATXN1, STRIP1, MICALL1, AZGP1, CRISP3, SYNJ2BP, NHEJ1, SCARB2, SCARB1, NIBAN1, NIBAN2, RNPS1,
SNRPA1, USF2, USF1, DYNC1H1, CCNB1, VPS18, VPS11, TPD52, PZP, QPCTL, TCF7L1, TCF7L2, ATP9B, MFF, DDT, DDO, LAMC1, TCHP, ERN1, PCBD1, MDH2, MDH1, TERT, EMC10, CASP7,
CASP4, CASP2, CASP3, AKT1, AKT2, PKD1L1, KRT28, KRT26, KRT27, KRT24, KRT25, HYAL3, HYAL2, HYAL1, PNMA1, SRP19, NCF4, UNC13D, DEGS1, BLZF1, DPEP1, ZFY, SMARCD3, SMARCD2, SMARCD1,
TNKS, SERPINE1, SOX18, SOX10, SOX11, SOX15, SOX17, C4A, DMAP1, PDLIM2, MCCC2, FTO, TNK2, ZDHHC7, HES7, C11orf52, BKGD, MITF, RPTOR, SLC25A3, RTN4, KPNB1, RTN2, RTN3, HGD,
BACE1, BACE2, SLU7, IER3, CILP, PKP3, PKP2, PKP1, TMT1A, WFS1, DGAT2L6, RAMAC, ATXN7L3, RAB18, RAB10, RAB13, RAB14, RAB17, RAB1A, TNNI2, SUZ12, LMAN2L, LSM1, LSM2, SLC35G1,
MYRF, FOXA1, FOXA2, PCLAF, TP53RK, NAXE, RAX, SON, GAA, SUV39H1, CPNE8, PON1, CPNE3, CPNE2, SCO2, UGP2, SCOC, AP4S1, NECTIN2, NECTIN4, ATG9A, IFT74, OSBP, EHD4, EHD3,
EHD2, EHD1, SNX9, GLUD1, ISG20, UGT1A6, UGT1A1, PDIA6, PDIA5, PDIA4, PDIA3, CD164, RIDA, CRBN, MUC1, CRB2, TSG101, DNASE1L3, ATE1, FGL2, CXXC1, MAGEA2, MAGEA1, FIP1L1, DIPK2A,
THAP5, THAP7, SYBU, TRIM11, TRIM13, TRIM16, PGAM4, DDX41, PGAM5, PGAM2, UQCRFS1, DDX42, FABP1, AKR1C4, EPS8L1, EPS8L2, BTD, BTK, HSP90AA4P, DPAGT1, ATXN2L, CAMP, TXNDC5, HMGCL, PRMT1,
PRMT6, PRMT7, PRMT5, HMGCR, PPARGC1A, PPARGC1B, UMPS, NANOS3, NANOS2, CYP2E1, RBPJ, NUP50, GCDH, PRICKLE1, PRICKLE4, PCYOX1, SLC16A11, SLC16A13, SPINK5, SPINK1, DMGDH, CYP2A13, CYTIP, NEK11, MNT,
ANKRD27, ANKRD23, TRIM33, ADA, ADK, PPIL1, VIPAS39, AKR1C3, JUNB, JUND, H2AC17, H2AC16, H2AC13, H2AC12, H2AC15, H2AC14, H2AC8, H2AC7, H2AC11, H2AC1, H2AC6, H2AC4, SPMIP6, MOCS1, CD1D,
CD1E, CD1B, CD1C, CD1A, CELF6, CELF3, CELF2, CELF1, RHOQ, PPARG, PPARD, PPARA, CD14, ENPEP, RHOF, DDB1, PLCG1, H4C15, H4C14, FUCA1, FUCA2, IKBKB, IKBKE, GNL2, DYRK1A,
DYRK1B, SMARCAL1, MTDH, EXO1, EXO5, LRRTM1, AGMAT, EPAS1, SERPINA10, H1-10, H1-0, FIGNL1, CLU, CHAMP1, KNG1, STING1, PNPT1, ALKBH4, ASF1A, LMAN1, LMAN2, ACTG1, ACTG2, PRPF31, SNORA29,
ZNF207, ZNF202, IDH2, IDH1, PASK, XAF1, BABAM2, DNER, SIK1, RAB9A, RAB9B, IFITM3, CUTA, BPGM, CUTC, ATP11C, ATP11B, ATP11A, PI15, A4GALT, TRMT61B, ZFYVE9, ZFYVE1, CCDC88A, ROBO4,
CTR9, RNH1, MRPL41, MRPL45, TSPOAP1, SLC26A2, SLC26A4, SLC26A7, TRIP4, HTT, ELL, SACK1G, NPM1, NEK1, ESS2, AP5S1, BNIPL, PAICS, VTA1, BNIP1, BNIP2, BNIP3, NAB1, AKAP13, TP73,
AKR7L, GLS2, EGFR, WDR82, WDR83, IMPDH2, AJUBA, E4F1, USP28, USP26, CDH1, TERF2IP, ESRRG, ECSIT, SUPT6H, CILP2, DOP1B, RACGAP1, NUAK1, KEAP1, SMN2, POLA2, POLA1, SMN1, CCNB1IP1,
SLC5A8, MAP3K7CL, IMMT, SLC6A4, PATZ1, IGLV3-21, MED29, MED21, MED20, MED22, MED24, MED27, SEPTIN5, SEPTIN4, SEPTIN7, SEPTIN2, TRIAP1, PARP9, TOM1L1, PARP2, PARP3, ALDH4A1, MPST, ALDH7A1, HMGXB4,
BAHD1, MYL11, YES1, ECT2, ZCCHC8, ARID3B, NECAB3, SARAF, KDELR2, KDELR3, KDELR1, MUTYH, FNBP1, YTHDC1, TRPS1, GRHL1, GRHL2, GRHL3, NR3C2, NR3C1, MYO7A, NAA60, NAPSA, WIPI1, CSRP1,
CSRP2, ATP6V1D, ATP6V1F, ATP6V1A, DTL, ATP6V1H, RBM11, RBM15, RBM14, RBM19, MVP, SUCLA2, ALB, ZNF19, ZNF16, ZNF10, ZNF12, NFE2L2, H2BW2, P3H1, STK17B, STK17A, CYB5R4, CYB5R3, RBBP6,
MMS22L, SOX8, SOX9, SOX2, SOX3, BBC3, SOX1, SOX6, SOX4, TGOLN2, CYP11B2, CYP11B1, STAU2, OSBPL1A, CRTC1, CRTC3, CRTC2, SDHAF1, SDHAF2, NCALD, SMARCAD1, NPHP3, CD9, BTAF1, CD274,
GTF2IRD2B, SPANXB1, SLC2A4RG, ABCC4, DNAAF4, GOLGA2, GOLGA3, GOLGA4, GOLGA5, ENPP7, ENPP1, DNM1, DNM3, DNM2, MRPL58, TRAP1, ZNF281, RFXAP, RAD23B, RAD23A, RCOR1, TIMM23, CRYAB, STRA13, ELF1,
ELF3, ELF2, ELF4, ZRSR2, UPK3A, LDHA, LDHB, SLFN11, CFL2, CFL1, DNM1L, FOLR1, SERPINH1, RNF14, RNF11, RNF13, CAMK4, HMGCLL1, COL4A2, HLCS, COX4I2, COX4I1, ODAD1, IPO13, FRG1,
MCM10, SIX1, UQCRC2, XPNPEP1, XPNPEP2, UQCRC1, KHDRBS1, FLT3, BOP1, KDM3A, QPRT, IFT140, CFHR3, FOXL2, FOXL1, FAM32A, MYBL1, MYBL2, TUFM, MBNL1, MBNL2, MYCBP, LYRM4, HABP4, NDRG1,
SRSF5, SRSF6, SRSF1, SRSF2, CISD2, ZNF580, TIPARP, ZNF589, H2AC18, H2AC19, SRC, SRI, SF3B3, SRY, EIF2AK3, EIF2AK2, LORICRIN, TIMM17B, TIMM17A, PIGA, PIGB, PIGC, PIGG, PIGH, PIGK,
PIGR, PIGS, PIGT, PIGU, PIGV, PIGY, PIGZ, ELAC1, IGKV1-33, IGKV1-39, NTRK1, SAP18, NKRF, PTOV1, NHP2, TPRKB, HNF4A, AKAP17A, TALDO1, ELOA3P, CRY1, CRYZ, CRYM, WEE1, AKAP4,
AKAP6, AKAP8, AKAP9, OVGP1, CETN2, LTC4S, DNAJC5, DNAJC7, DNAJC2, RNF152, MECP2, CDK5RAP2, BAX, BAD, PMPCA, GZF1, ATP6V1B1, ATP6V1B2, NUCLEOLIN, GUK1, ATP5MG, NCSTN, ATM, ATR, SYCP2,
TAOK2, SLC67A1, SLC22A17, NSMCE2, SERGEF, IGLV2-14, ARHGDIA, UCP2, HBA2, ZNF91, TBX21, ERBB2, ERBB4, SMPDL3B, SELENOS, SMPDL3A, CDC16, AHNAK, DPF2, VPS41, TAS2R30, VPS4A, VPS4B, GMEB2, GMEB1,
RRP36, KLF13, KLF12, KLF11, KLF15, GBE1, KLK1, NDUFS1, NDUFS2, NDUFS3, NDUFS4, NDUFS5, NDUFS6, NDUFS7, NDUFS8, ZRANB1, ZRANB3, ATP9A, MICAL2, MICAL3, CLTA, CLTC, CLTB, FLG, PCOLCE,
MALSU1, PITPNM1, NKX3-1, CPNE9, CPNE1, CPNE7, CPNE6, CPNE5, CPNE4, DNMT3B, DNMT3A, DNMT3L, SNRPN, SNRPB, SNRPC, SNRPA, SNRPF, SNRPG, SNRPE, ZDHHC17, ESPL1, ZNF174, ZNF175, DDX47, PTEN,
ELAVL1, DNAI1, DNAI2, HINT1, PTTG1, ATP13A2, PLEKHO1, E2F6, E2F5, E2F4, E2F3, E2F2, E2F1, EEF2, PYCR1, CTBS, LIPA, RILP, U2AF1, U2AF2, RMC1, COX7A1, COX7A2, MTHFD1, TBP,
SLX4, ZNF438, RTCB, RTCA, ICA1, AP1B1, TXLNG, FAM170A, GTF3C3, RAB4A, GTF3C2, ATP6AP2, ACOT8, ACOT7, ACOT4, RBBP7, SECTM1, RBBP5, RBBP4, RAB43, GGTLC2, NARS1, MIER1, TENT4A, TENT4B,
TOLLIP, PPP2R5D, PPP2R5A, PPP2R5C, NAMPT, H2AB1, FOXD4, FOXD2, SLC35D1, MLLT1, MLLT3, IL15RA, CDX1, CDX2, NKX2-1, OAS1, OAS3, OAS2, OASL, UBAP1, CDC7, TMEM97, PEX1, PEX3, PEX2,
PEX5, PEX7, PEX6, GNAI3, GNAI1, POMP, POMC, ACHE, RPS13, RPS10, RPS15, RPS14, RPS19, RHOXF1, RRAGD, RRAGA, RRAGC, RRAGB, GGT2P, GGT1, GGT6, MYO18A, PTPRS, PTPRG, PTPRE,
PTPRD, PTPRJ, DMPK, IFIT3, IFIT2, MAP1LC3A, MAP1LC3B, GGTLC3, BRCC3, CENPS, WDR35, WDR33, EIF4A3, TLE3, TLE2, TLE4, TFPT, FAAP20, APCS, LTBP2, APC2, CRAT, LRWD1, MBD5, MBD4,
MBD1, AMY1C, MBD3, MBD2, MLPH, REXO2, REXO4, SLC25A19, SLC25A17, SLC25A15, SLC25A13, SLC25A12, SLC25A11, SLC25A10, DEFB1, STAR, COX6B2, RAB11A, FIG4, RAB11B, IRF2, IRF1, IRF7, IRF5, IRF4,
SNX27, PANX1, ZBTB16, ZBTB14, ZBTB18, DDX19B, TRIM68, TRIM69, UNG, TRIM66, NRF1, LCAT, SERTAD2, SERTAD3, ARAP1, BID, RDX, DHCR24, RAB15, LCA5, PARK7, PRKN, DMTF1, GUSB, KIN,
TNFRSF1A, FOSL1, FOSL2, NDUFA10, CLEC3B, AMBP, VSX2, MAD2L1BP, IDH3A, INO80E, INO80B, INO80C, ERBIN, CYP2F1, VIM, AP2M1, PDE9A, TAF6L, DAO, BICD2, BICD1, BBS9, BBS1, BBS2, BBS4,
BBS7, AGA, AGT, SLC50A1, CLDN8, PPP4C, MEG3, PIK3C3, MAX, ERI1, MAK, MAL, HPR, HMCN1, UTP20, NPHP1, ARF3, ARF1, ARF6, ARF5, ARF4, RAB11FIP3, RAB11FIP2, RAB11FIP1, RAB11FIP5,
RAB11FIP4, PEX12, AASS, CLIP3, CLIP1, CD44, FPGT, FPGS, VMA21, TBL1X, FAR1, PAK6, PAK5, PAK2, KCNG3, NUBPL, SUB1, ARID2, GLYCTK, GAS6, ACTA1, WASHC2C, CLGN, SMARCA1, SMARCA2,
SMARCA4, SMARCA5, FYN, COL6A3, CKB, CUL7, CUL3, MMGT1, SP140, ICOSLG, ARHGAP1, ANXA11, MRPL3, MRPL9, CYB561A3, CERT1, RPS6KC1, LDHAL6A, MAPKAP1, DEDD2, SLF2, DOLK, CIAPIN1, HSP90AB1, PTP4A1,
PTP4A2, TRHDE, PA2G4, NR1I3, GRB2, UQCC2, HOXC9, HOXC8, HOXC5, HOXC4, HOXC6, POLR2E, POLR2D, POLR2G, POLR2F, POLR2A, POLR2C, POLR2B, POLR2L, POLR2I, POLR2H, POLR2K, POLR2J, VBP1, ITFG1,
TMEM237, MSX1, MSX2, SIN3A, WASHC1, SUMO1, SUMO2, TOR3A, CYP3A7, CYP3A4, CXCL12, PEPD, ZIC1, ING4, ING5, RNF40, ING1, ING2, ING3, SGK1, VASH1, ACP5, ACP6, ACP1, ACP2,
GLA, FSBP, GLS, TMEM11, TMEM18, NT5C3A, AMPH, ZNF639, ACP3, UGT2B28, HLA-DRA, PRSS16, AIFM1, MIR1244-1, MTMR2, NAAA, VAT1, GGACT, DEPDC1, DEPDC5, SCYL2, SCYL3, SCYL1, STXBP1, STXBP3,
STXBP2, S1PR1, ENY2, ICE2, ICE1, CDK1, CDK2, CDK4, CDK5, CDK6, CDK7, CDK8, CDK9, RERE, RERG, SUPT3H, PRKCI, PRKCA, PRKCB, PRKCD, PRKCZ, RER1, MUL1, PHLPP2, PPIL2,
PPIL3, SETDB1, SETDB2, TOMM34, RPL11, GPATCH1, B4GALT6, KAT14, TOP3A, RABEP1, MORF4L2, RABEPK, TBL1XR1, DTX1, RB1CC1, NSF, DMC1, CENPC, CENPA, PI4K2A, NHLRC1, BRSK2, BRSK1, TLR3, TLR7,
NUP205, UBXN8, TFE3, PLEKHA1, ADGRG1, TFEB, ECI2, ECI1, RTF1, JAZF1, SYVN1, DGUOK, ANLN, BCL10, POGLUT1, CYP11A1, GDF15, SPRTN, GZMA, GZMB, MYH10, MYH11, PPP2R1A, FANCF, LEF1,
NAA38, ATAD2B, PGD, DYM, NDUFC1, NDUFC2, BMI1, DMXL2, MIF, HSPB6, ADAR, SF3A1, SF3A2, SF3A3, RNPEP, SNCA, RANBP9, RANBP1, RANBP2, TMEM9, ARNT, UIMC1, FKRP, HDGFL3, SSNA1,
PODXL, CAPRIN2, CCNT1, CCNT2, CREBZF, MC1R, RUNX2, RUNX3, RUNX1, SLC9A6, SLC9A7, SLC9A3, SLC9A9, PLCB1, ESR2, ESR1, EARS2, TBX3, TBX5, A2M, CFAP45, FAH, HNRNPA2B1, AMY2A, AMY2B,
CCS, OAT, COG8, COG3, COG2, COG1, CHTOP, COG7, COG6, COG5, COG4, CFTR, PCBP2, PCBP3, PCBP1, COP1, RFWD3, MNAT1, SEMA3C, SEMA3B, ZNF256, SART3, AR, CREB3L3, CREB3L1,
CREB3L4, PLPP7, NDUFAB1, IWS1, ATF7IP2, FAAP24, TIMM10, RNF25, RNF20, TOM1, MYOC, TAF8, MYOG, MYOF, CNOT8, CNOT2, CNOT1, CNOT7, RNMT, DDX11L8, YARS2, MYO6, EAPP, EGF, SLC12A1,
SLC12A3, SLC11A2, STK26, STK25, STK24, MYT1, SPDYA, TCF25, NELFCD, TCF20, ATP5PB, GABARAPL1, GABARAPL2, KDM4A, PSME2, MTSS1, TOPBP1, GRHPR, FURIN, TAGLN2, NUP42, MIS18BP1, CLSTN3, TIMM21, CCR5,
S100P, S100B, GSS, GSR, DHCR7, GSC, CASP14, GSN, XRN2, PABPC1, PABPC3, PABPC4, GOLPH3, CTNNBL1, IDS, NFATC3, IDE, SORL1, POLD1, POLD2, POLD3, DLC1, ID4, ID3, ID1,
GLI2, GLI3, GLI1, ORC6, ORC4, ORC5, ORC2, ORC3, ORC1, GSTK1, NR0B2, NR0B1, C2CD2, C2CD5, KIAA0586, BARX2, CABYR, PGLYRP2, PGLYRP1, RGS20, ALKBH5, CYB5A, VPS54, PCK2, ESRP2,
MRPL36, MRPL37, MRPL34, MRPL35, MRPL32, MRPL33, THOC3, THOC2, THOC1, THOC7, THOC6, THOC5, RNF103, RECQL5, RECQL4, SAA4, SAA2, SAA1, LRRC3, POR, ST3GAL3, ST3GAL1, ST3GAL6, ST3GAL5, ST3GAL4,
BCKDHB, BCKDHA, RBM4B, RBM45, PPM1E, PPM1A, CHEK2, CHEK1, LIN28B, GCFC2, GINS1, ADI1, C9, C3, C2, C7, C6, C5, EXPH5, CS, CP, AP3B1, NFKBIA, PGA3, PGA4,
VCX3B, PPP1CB, PPP1CC, PPP1CA, ZYX, HIF1AN, CREBRF, PPP1R16B, NUCB1, HSDL2, NUCB2, SOCS7, SRPRA, PPP2CA, VPS72, NGRN, ARPC3, ARPC2, ITPR2, ITPR3, ITPR1, ERCC6L2, LAP3, CDC50A, HIVEP1,
HIVEP2, STARD3, HID1, RING1, DDTL, SETX, PBRM1, DDX17, DDX11, DDX18, ARFIP1, TRIP10, TRIP12, COXFA4L3, HSBP1, GTF2E1, GTF2E2, PABPC1L2B, PABPC1L2A, FRK, MSH2, MSH6, PACSIN3, PACSIN2, H2AC21,
H2AC20, ATF7IP, ERLEC1, PNPLA8, RNF144A, SFPQ, WBP11, RBMS1, COX8C, COX8A, LSG1, FASLG, BRMS1, RFXANK, TMEM115, SLC35A1, SLC35A2, ABCB10, FYTTD1, TNPO1, METTL1, METTL3, HCFC1, PDPK1, RPF1,
AP5M1, POP1, POP5, ACE2, MYO18B, IL16, PRG1, NCAPD2, NCAPD3, ZNF350, SOAT2, SMC3, SMC2, SMC5, SMC6, STYX, LTF, ARL8B, ARL8A, HNF1B, HNF1A, DYNAP, PTK2B, PROM1, CNTN1,
TXNRD2, TXNRD1, UBE2E1, MCM3, DUSP18, COASY, AIM2, FAM107A, IQGAP1, ZG16B, FIBP, POU2F2, POU2F3, POU2F1, TOR1AIP2, TOR1AIP1, RNF185, RNF187, ZBTB21, CLVS1, ZBTB25, CST3, MBIP, GSTT1, ATP6V1G1,
LAMTOR4, LAMTOR5, LAMTOR1, LAMTOR2, LAMTOR3, STRN3, SDR16C5, KDR, NDN, MVB12A, GPSM1, MLANA, CYCS, DDX3X, HSH2D, CBS, VPS33B, VPS33A, PICALM, ANAPC15, ANAPC16, ANAPC11, ANAPC10, MYC, MYB,
ALOX5, SPC25, SPC24, RHNO1, HADH, KL, KGD4, MRPS33, TBC1D7, SNUPN, AMOT, LSM10, LSM11, ALDH9A1, DYSF, GATA6, GATA4, GATA5, GATA2, GATA3, GATA1, CCND1, CCND2, RPS27L, RPS27A,
INSIG2, TAF13, TAF12, TAF11, TAF10, TAF15, FH, NDUFV3, NDUFV1, LAMA3, LAMA4, LAMA5, TAF1C, TAF1A, ABO, TEP1, PKHD1, CLOCK, FASTKD5, FASTKD2, FASTKD3, FASTKD1, SRP72, MAPK7, PAF1,
AATF, MFSD8, CCHCR1, ABHD14B, KAT6B, KAT6A, MAGI2, BST1, CARM1, TNIK, SERPING1, MCUR1, SERPINA1, HIKESHI, SERPINA7, CYC1, CYP39A1, SCAMP5, SCAMP2, SCAMP1, TSPAN1, TSPAN6, TSPAN8, L3MBTL1, ABRAXAS1,
THBS4, THBS2, THBS1, AP1G1, AP1G2, HSP90AA1, SCP2, RAB37, RAB36, RAB35, RAB34, HJURP, RAB32, RAB31, RAB30, RAB38, DOK1, RAB3D, RAB3B, ODAD2, PDCD6IP, ACTL6A, ACTL6B, HSPA6, HSPA5,
HSPA4, HSPA9, HSPA8, LIFR, CEP89, GC, CEP83, CEP85, HNRNPDL, NTHL1, TTR, DAP3, TOP1, TMEM192, FOXC2, FOXC1, MIOS, SRPK1, SRPK2, RPN1, PES1, NOSTRIN, CYP4F2, TMEM43, NDC80,
GCA, PROZ, NUTF2, CYLC1, SEPHS1, DLST, SDCBP2, SNAPIN, VASN, PAPOLG, PAPOLA, WDR62, SKIC8, SLC25A2, SLC25A1, TONSL, SLC25A6, SLC25A5, SLC25A4, MED26, MASP2, IFNGR2, CMIP, USP44, BLM,
ZPR1, RPS7, RPS6, RPS3, RPS2, VDAC3, VDAC1, RPS9, RPSA, TAPBP, ADRB1, MCM3AP, ATG5, SNRNP35, ACSL3, ACSL1, ACSL4, ACSL5, HR, TRIM37, AP1AR, NEDD4, DECR1, TMPRSS2, TMPRSS3,
ABCC10, COMMD1, ZMYM2, ANO5, ANO6, ANO7, HIP1R, GTF2B, CSGALNACT2, CSGALNACT1, ASH2L, UTF1, CYP2C9, CYP2C8, APOBEC3H, APOBEC3G, APOBEC3A, APOBEC3C, APOBEC3B, MELTF, NUP35, NUP37, SLC1A5, RSPH4A, MCUB,
MIPEP, CCNL1, CCNL2, SSX2B, NOMO2, BAZ1A, MTFP1, SLC2A8, SLC2A5, SLC2A4, SLC2A1, CEACAM1, CEACAM5, CEACAM8, GTF2IRD1, GTF2IRD2, TBC1D30, HUS1, CREBBP, TMEM126A, PDC, TAF9B, SF3B5, SF3B4, SF3B1,
SF3B2, RLIM, MLX, ASPNAT, ADD2, PKD2L1, CWC27, CWC22, FMO2, FMO3, FMO1, FMO4, FMO5, RGP1, JADE3, JADE2, JADE1, SHQ1, SRGN, LSM3, KRT84, STX17, STX16, PAN2, DPP4,
SUOX, DPP7, IK, STK39, NOC3L, H2AB3, H2AB2, NDUFB11, NDUFB10, GOT2, GOT1, BRAT1, DNAAF1, CEP164, ELOVL6, ELOVL7, ELOVL4, ELOVL5, ELOVL2, ELOVL3, ELOVL1, AMY1A, AMY1B, HEYL, TECR,
DUSP4, DUSP1, DUSP3, DUSP2, RBL2, ATP23, MTF2, UFL1, TMEM106B, CNP, RHCG, RIC3, RIC1, SUMO3, ACTA2, KIFBP, ZNF224, HOXC11, HOXC10, HOXC13, HOXC12, PLN, RTTN, HTRA2, SPIB,
SPCS1, ACER2, ACER3, RAD18, ZG16, LDB2, ATP5MC1, PLEKHA8, SEC63, HRNR, MGAM, TPT1, MYH9, BAGE3, VGLL1, MARF1, SATB1, PIP5K1C, PIP5K1A, PHF12, PHF13, TIA1, UBN1, ALX1, ALX4,
CYP21A2, ZC3HAV1, CC2D1A, APLP2, BCCIP, ADPRS, CAPN7, CAPN5, CAPN3, CAPN1, SEPTIN12, POMGNT2, TKFC, CLDN14, ZNF521, RNF144B, VPS16, PIM1, MAN1C1, GORAB, POLG2, FKBP5, FKBP3, FKBP8, GM2A,
AK6, PANK2, GPX3, GPX4, GPX7, BRIX1, CNEP1R1, YAP1, NTS, FLAD1, KIF13A, HPS4, HPS6, HPS1, ROPN1B, NCKIPSD, HPSE, ARID1B, ARID1A, YIPF3, YIPF5, SUDS3, MRTFA, HAT1, PI4KB

Set: membrane-bounded organelle
Organized structure of distinctive morphology and function, bounded by a single or double lipid bilayer membrane. Includes the nucleus, mitochondria, plastids, vacuoles, and vesicles. Excludes the plasma membrane. (Gene Ontology, GO_0043227)
